# sphingomyelin phosphodiesterase D activity (GO:0050290)

Organism: Mus musculus
Source: miEAA, GO Annotations indirect mature

microRNAs (8):
- mmu-miR-1199-5p
- mmu-miR-1896
- mmu-miR-466d-5p
- mmu-miR-466l-5p
- mmu-miR-466i-5p
- mmu-miR-3089-5p
- mmu-miR-466k
- mmu-miR-1195
